# TWIST2

Organism: Homo sapiens
Source: miEAA, miRTarBase mature

microRNAs (2):
- hsa-miR-124-3p
- hsa-miR-138-5p
